H3K4me3_Treg Primary Cells (part 1 of 2)
Homo sapiens, Harmonizome dataset Roadmap Epigenomics Histone Modification Site Profiles

Set type: histone modification site profile
Association: gene-histone modification site profile associations by modification of histone near gene in cell or tissue
Measurement: histone DNA-binding by ChIP-seq

Genes (3656):
AACS, AARD, AASDH, AASS, ABAT, ABCB8, ABCC1, ABCC5, ABCD4, ABCG1, ABCG2, ABCG4, ABHD1, ABHD11, ABHD12, ABHD13, ABHD14A, ABHD14A-ACY1, ABHD14B, ABHD17B, ABITRAM, ABL2, ABLIM2, ABT1, ABTB1,
ACACA, ACAD10, ACAD8, ACADS, ACAT2, ACBD4, ACCS, ACER2, ACER3, ACIN1, ACKR3, ACO2, ACOT9, ACOX1, ACOX3, ACP2, ACSF3, ACSL3, ACSM3, ACTR10, ACTR3B, ACTR3C, ACTR5, ACTR6, ACTRT3,
ACVR1C, ACY1, ACY3, ADA, ADAM22, ADAM28, ADAMTS6, ADAR, ADAT2, ADCK2, ADCK5, ADGRF3, ADI1, ADNP2, ADRB2, ADSS1, AFAP1, AFG1L, AFG2A, AFG3L1P, AFMID, AGAP11, AGBL2, AGBL3, AGBL5,
AGFG1, AGGF1, AGL, AGMAT, AGO4, AGPAT5, AHDC1, AHI1, AHI1-DT, AHSA1, AIFM2, AIG1, AIMP2, AIRIM, AJUBA, AK3, AK7, AK8, AK9, AKAP10, AKAP7, AKIP1, AKT1S1, ALDH1B1, ALDH1L2,
ALDH4A1, ALDH5A1, ALDH6A1, ALDOA, ALDOC, ALG1, ALG11, ALG14, ALG2, ALG3, ALG6, ALG8, ALKBH3, ALKBH4, ALKBH6, ALKBH8, ALS2, AMACR, AMDHD1, AMER1, AMIGO1, AMPD3, ANAPC1, ANAPC13, ANAPC15,
ANAPC2, ANAPC4, ANAPC7, ANGEL1, ANKEF1, ANKFY1, ANKIB1, ANKRA2, ANKRD18B, ANKRD18DP, ANKRD19P, ANKRD20A5P, ANKRD26, ANKRD27, ANKRD29, ANKRD31, ANKRD35, ANKRD40, ANKRD52, ANKRD6, ANKS1A, ANKS3, ANKZF1, ANO10, ANTXR1,
ANXA4, AOAH, AOPEP, AOX1, AP1AR, AP1M1, AP1S3, AP3S1, AP4E1, AP4S1, AP5M1, APAF1, APBA3, APBB3, APEX1, APEX2, APH1B, APOBEC3B, APOBEC3C, APOM, APOO, APOOL, APP, APPL1, APRT,
AQR, ARAP1, AREL1, ARFIP1, ARFIP2, ARG2, ARHGAP1, ARHGAP21, ARHGAP23, ARHGAP5, ARHGEF37, ARHGEF39, ARID3A, ARID4A, ARID5A, ARIH2OS, ARL1, ARL10, ARL11, ARL16, ARL2, ARL2-SNX15, ARL2BP, ARL3, ARL4A,
ARL6IP4, ARMC3, ARMC6, ARMC7, ARMC9, ARMCX2, ARMCX4, ARMH1, ARPC1B, ARRB1, ARRB2, ARSA, ARSB, ARSJ, ARSK, ASAH2B, ASB13, ASB16-AS1, ASB6, ASB8, ASCC1, ASF1B, ASH1L, ASL, ATAD2B,
ATE1, ATF1, ATF6, ATF6B, ATG10, ATG101, ATG12, ATG16L2, ATG3, ATG4A, ATG4D, ATG9A, ATM, ATOSB, ATOX1, ATP10D, ATP12A, ATP13A2, ATP1A1-AS1, ATP1B2, ATP23, ATP5F1C, ATP5MC1, ATP5MC3, ATP5ME,
ATP5MG, ATP5MJ, ATP5MK, ATP5PF, ATP6AP1, ATP6V0D1, ATP6V1C1, ATP6V1F, ATPAF2, ATRIP, ATXN2, ATXN7L2, ATXN7L3, AUNIP, AUP1, AURKAIP1, AXDND1, AXIN2, B3GNT4, B3GNT5, B3GNT9, B4GALT7, B9D1, B9D2, BABAM1,
BACE1, BAD, BAG4, BANF1, BANK1, BARX2, BAX, BBLN, BBOF1, BBS1, BBS12, BBS4, BBS5, BBS7, BBS9, BCAR3, BCAS3, BCAS4, BCAT2, BCKDHA, BCKDHB, BCKDK, BCL2L12, BCL2L15, BCL7B,
BCO2, BCOR, BCR, BCS1L, BDH2, BEND5, BET1, BEX2, BEX4, BHLHE22, BIN1, BIRC5, BLM, BLOC1S3, BLOC1S5, BLOC1S5-TXNDC5, BLTP2, BLVRB, BMS1P4, BNIP3L, BOLA3, BOLA3-DT, BOLL, BORA, BORCS7,
BORCS7-ASMT, BPHL, BRAP, BRCA1, BRCC3, BRD8, BRF1, BRF2, BRIX1, BRME1, BROX, BSG, BST1, BST2, BTBD8, BTF3L4, BTN2A3P, BUD13, BUD31, BYSL, BZW2, C10orf55, C10orf67, C10orf95, C11orf21,
C11orf65, C11orf91, C12orf42, C12orf56, C12orf60, C12orf75, C14orf119, C15orf40, C16orf46, C17orf100, C17orf107, C17orf75, C18orf32, C19orf12, C19orf25, C19orf44, C19orf47, C1orf115, C1orf122, C1orf162, C1orf216, C1orf220, C1orf50, C1orf74, C1QBP,
C1QTNF2, C1R, C22orf15, C22orf23, C2CD3, C2CD4A, C2CD4D, C2orf42, C3orf52, C3orf62, C4orf46, C5orf15, C5orf22, C5orf34, C5orf52, C5orf63, C6orf52, C7orf57, C8orf33, C9orf40, C9orf85, CA13, CAB39, CABIN1, CABLES1,
CABYR, CACFD1, CADM1, CALCOCO1, CALCRL, CALHM6, CALM1, CALR3, CAMK1, CAMLG, CAMTA2, CANX, CAPN1, CAPN5, CARF, CARHSP1, CARMIL1, CARMIL3, CARNS1, CASD1, CASP6, CATSPERE, CAVIN3, CBFA2T2, CBY1,
CC2D1A, CC2D2A, CCAR1, CCDC110, CCDC112, CCDC121, CCDC122, CCDC124, CCDC13, CCDC134, CCDC136, CCDC138, CCDC144BP, CCDC149, CCDC15, CCDC150, CCDC163, CCDC169, CCDC169-SOHLH2, CCDC171, CCDC180, CCDC181, CCDC24, CCDC34, CCDC39,
CCDC40, CCDC43, CCDC47, CCDC50, CCDC61, CCDC62, CCDC63, CCDC7, CCDC74A, CCDC82, CCDC83, CCDC87, CCDC88B, CCDC9, CCKBR, CCL5, CCNB1, CCNB2, CCNE2, CCNYL1, CCS, CCSER2, CCT6A2P, CCT6B, CCT7,
CCZ1, CCZ1B, CD226, CD274, CD2BP2, CD302, CD320, CD3G, CD40, CD68, CD81, CD93, CDC123, CDC16, CDC20, CDC25A, CDC25C, CDC37L1, CDC42, CDC42EP2, CDC42EP4, CDC6, CDCA5, CDK19, CDK2AP1,
CDK5RAP3, CDKL2, CDKN2A, CDKN2B, CDKN2B-AS1, CDKN3, CDON, CDR2L, CEACAM1, CEBPZ, CENATAC, CENPA, CENPBD1P, CENPH, CENPM, CENPO, CENPP, CENPU, CENPW, CEP104, CEP112, CEP126, CEP131, CEP135, CEP162,
CEP250, CEP70, CEP76, CEP83, CEP89, CERCAM, CERS2, CES2, CETN2, CETN3, CETN4P, CFAP119, CFAP206, CFAP20DC, CFAP210, CFAP251, CFAP263, CFAP276, CFAP298, CFAP299, CFAP36, CFAP418, CFAP43, CFAP44, CFAP61,
CFAP69, CFAP92, CFDP1, CFLAR-AS1, CGGBP1, CGN, CGREF1, CH25H, CHAC1, CHAC2, CHAF1B, CHAMP1, CHCHD1, CHCHD10, CHCHD2, CHCHD4, CHCHD5, CHD9, CHFR, CHGB, CHIC1, CHKA, CHLSN, CHMP1A, CHMP4A,
CHMP6, CHN1, CHRNA5, CHRNB3, CHRNE, CHST10, CHST14, CHST2, CHTF18, CIAO1, CIAO2B, CIAO3, CIDECP1, CIMAP3, CIMIP5, CIMIP6, CINP, CIT, CLCF1, CLDN1, CLEC12A, CLEC14A, CLECL1, CLGN, CLIC4,
CLK2, CLPB, CLPP, CLSTN3, CLUL1, CMC4, CMPK1, CMSS1, CNEP1R1, CNKSR3, CNOT7, CNP, CNPPD1, CNPY4, COA3, COA4, COA5, COG1, COG8, COL19A1, COMMD1, COMMD4, COMMD8, COMMD9, COPB2,
COPG1, COPG2, COPS5, COPS7A, COPS9, COPZ1, COQ3, COQ4, COQ5, COQ6, COQ8B, COQ9, CORIN, CORO7, CORO7-PAM16, COX14, COX17, COX4I1, COX5A, COX5B, COXFA4, CPAP, CPE, CPEB3, CPED1,
CPLANE2, CPNE8, CPPED1, CPQ, CPSF4, CPT1C, CR1L, CRABP2, CRADD, CREG1, CREG2, CRELD1, CRELD2, CREM, CRIP3, CRIPT, CRISPLD2, CRLF2, CRLS1, CRTC1, CRYL1, CSF2RA, CSGALNACT1, CSNK1D, CSTF2,
CSTPP1, CTC1, CTDSP1, CTH, CTHRC1, CTIF, CTNS, CTPS1, CTSA, CTSF, CTSH, CTSO, CTTN, CTU1, CUTC, CWC22, CWC25, CWF19L1, CXCL10, CXCL16, CXCR1, CXCR3, CXorf58, CYB561A3, CYB561D2,
CYB5A, CYB5B, CYB5R1, CYB5R3, CYB5R5, CYC1, CYP1A1, CYP2J2, CYP7B1, CYRIB, CYTH2, CYTH3, CZIB, DAB2, DAGLB, DBF4B, DBI, DBP, DBT, DCAF1, DCAF13, DCAF15, DCAF17, DCAF6, DCAKD,
DCTN5, DCTN6, DCTPP1, DCUN1D3, DCXR, DDX11L2, DDX12P, DDX19A, DDX23, DDX42, DDX50, DDX52, DDX54, DDX55, DDX59, DDX60, DDX60L, DECR2, DEF8, DELE1, DENND10, DENND10P1, DENND1A, DENND2B, DENND2C,
DEPDC1B, DERA, DET1, DFFB, DHDH, DHFR, DHODH, DHPS, DHRS11, DHRS12, DHRS13, DHRS3, DHRS4, DHRS4L1, DHRS7B, DHX35, DHX38, DHX57, DIABLO, DIS3L, DISP2, DKC1, DKKL1, DLAT, DLG4,
DLGAP5, DLK2, DLL1, DLL3, DLL4, DLX4, DMAC2, DMAC2L, DMC1, DMWD, DNAAF10, DNAAF11, DNAAF4-CCPG1, DNAAF8, DNAH3, DNAH6, DNAH7, DNAI2, DNAI3, DNAI7, DNAJB14, DNAJB2, DNAJB4, DNAJB5, DNAJC16,
DNAJC17, DNAJC27, DNAJC27-AS1, DNAJC28, DNAJC5, DNAL1, DNAL4, DNM1, DNMT3A, DOCK4, DOCK8-AS1, DOK1, DOK4, DOLK, DOLPP1, DONSON, DORIP1, DPAGT1, DPCD, DPEP2, DPH2, DPH6, DPM3, DPP3, DPP9,
DPY19L1, DPY19L2, DPY19L2P2, DPY19L3, DPY19L4, DPY30, DRAM1, DRAM2, DRC2, DRC4, DRC8, DRG1, DRG2, DROSHA, DSCC1, DSN1, DTD1, DTD2, DTWD1, DTWD2, DTX3, DUS2, DUS3L, DUSP2, DUSP23,
DUSP28, DVL1, DXO, DYNC2H1, DYNC2I2, DYNC2LI1, DYNLL2, DYNLRB2, DYNLT2B, DYNLT3, DYRK2, DZANK1, E2F6, EAF2, EBP, ECD, ECE2, ECHDC2, ECI1, ECPAS, EDC3, EDN1, EEF1AKMT1, EEF1AKMT2, EEF1AKMT3,
EEF1DP3, EEF1G, EEF2, EFCAB10, EFCAB12, EFCAB13, EFCAB7, EFEMP2, EFHC1, EFHD1, EFNA1, EFTUD2, EGR4, EHD3, EHHADH, EIF1AD, EIF2AK2, EIF2AK4, EIF2B1, EIF2B2, EIF2B4, EIF2D, EIF2S3, EIF3D, EIF3I,
EIF3J, EIF4EBP2, EIF4G1, EIF4G3, EIF5A, EIF6, ELAPOR1, ELAVL2, ELL3, ELMO1, ELMOD3, ELOB, ELOF1, ELOVL3, ELP1, ELP4, EMC1, EMC3, EMC4, EMC6, EMC8, EMP1, EMSY, EMX1, ENDOD1,
ENDOG, ENDOV, ENGASE, ENKD1, ENO4, ENOX2, ENPP1, ENPP2, ENPP5, ENTPD5, ENTR1, ENTREP3, ENY2, EOGT, EP400, EP400P1, EPC2, EPG5, EPHA3, EPHB1, EPHX1, EPHX2, EPN2, EPS8, ERAL1,
ERAP1, ERBB2, ERBB3, ERC1, ERCC1, ERCC2, ERCC4, ERCC6, ERCC6L, ERCC6L2-AS1, ERGIC3, ERICH6, ERLIN1, ERMAP, ERMN, ERVFRD-1, ESPL1, ETFDH, ETNPPL, ETS2, ETV3, EVA1B, EVC, EXD2, EXO1,
EXO5, EXOC3, EXOC3-AS1, EXOC5, EXOSC1, EXOSC2, EXOSC4, EXOSC5, EXOSC9, EZH1, F11R, FAABTP, FAAP24, FADS3, FAH, FAHD2A, FAHD2B, FAIM, FAIM2, FAM120C, FAM124A, FAM151B, FAM156A, FAM161A, FAM161B,
FAM162A, FAM167A, FAM168A, FAM168B, FAM169A, FAM171B, FAM201A, FAM216A, FAM221A, FAM221B, FAM222B, FAM234A, FAM234B, FAM24B, FAM24B-CUZD1, FAM66B, FAM66C, FAM86C1P, FAM86DP, FAM86FP, FAM89B, FAN1, FANCB, FANCD2, FANCG,
FARS2, FASTKD2, FAU, FBF1, FBLL1, FBLN5, FBLN7, FBP1, FBXL18, FBXL20, FBXL4, FBXL9P, FBXO16, FBXO2, FBXO34, FBXO41, FBXO47, FBXW7, FBXW8, FBXW9, FCF1, FCHO1, FCHO2, FCHSD1, FCSK,
FDPS, FDXACB1, FDXR, FEN1, FER, FERMT3, FERRY3, FEZ2, FFAR3, FGF14-IT1, FGGY, FHIP1A, FHIP1B, FHIP2B, FHIT, FIG4, FIGNL1, FIRRM, FKBP10, FKBP15, FKBP1B, FKBP5, FKRP, FLJ30679, FMC1,
FMO4, FMO5, FN1, FNDC11, FNDC3B, FOXD1, FOXP2, FOXRED1, FOXRED2, FPGS, FPGT, FPGT-TNNI3K, FRA10AC1, FRAT1, FSAF1, FSIP1, FTCDNL1, FTSJ3, FUBP3, FUCA2, FUNDC2, FUT4, FUT7, FUZ, FXR2,
FZD1, FZD6, G0S2, GABRA4, GAD1, GADD45G, GALC, GALNT12, GALNT3, GANC, GAPDH, GAPVD1, GAS2L3, GAS5, GASK1A, GATB, GATC, GATD3, GATM, GBA1LP, GBE1, GBP1P1, GBP4, GCA, GCAT,
GCLC, GCOM1, GDAP1, GDAP2, GEM, GEMIN6, GFM2, GFOD2, GFOD3P, GFRA2, GGCT, GGCX, GGH, GGN, GGNBP2, GGT7, GHDC, GID4, GINS3, GJC3, GK5, GLB1L2, GLCE, GLMP, GLRX5,
GLS2, GLT8D1, GM2A, GMDS, GMEB1, GMNC, GMPPA, GMPPB, GNB2, GNB4, GNG10, GNG7, GNPAT, GNRHR2, GNS, GOLGA3, GOLGA5, GOLGA8B, GOLGB1, GOLM1, GOLPH3L, GON7, GORASP1, GORASP2, GPALPP1,
GPAM, GPAT3, GPATCH3, GPATCH4, GPBP1L1, GPC5, GPER1, GPN1, GPR108, GPR135, GPR137, GPR176, GPR3, GPR34, GPR37, GPR63, GPRASP3, GPRC5A, GPRC5B, GPX4, GRAPL, GREM2, GRHL3, GRINA, GRIPAP1,
GRK2, GRWD1, GSE1, GSK3A, GSPT1, GSS, GSTA4, GSTM1, GSTM2, GSTM4, GSTP1, GSTT1, GSTZ1, GTF2E1, GTF2F1, GTF2F2, GTF2H1, GTF2H2, GTF2H2C, GTF2H2C_2, GTF2H3, GTF3C1, GTF3C3, GTPBP10, GTPBP4,
GTSE1, GTSE1-DT, GUSBP4, GYS1, GZMM, H2AC20, H2AC25, H2BC14, H2BC17, H2BC18, H2BC21, H2BC26, H2BP1, H4C1, H4C14, H4C3, H4C8, HACD3, HADHA, HADHB, HAP1, HAPLN3, HAR1B, HASPIN, HAUS7,
HBEGF, HCCS, HCFC1R1, HCFC2, HCG11, HCG25, HDAC1, HDAC3, HDAC8, HDGF, HEATR1, HEATR5A, HEATR6, HEBP1, HECTD1, HECTD3, HELQ, HENMT1, HERC5, HERC6, HEXD, HFE, HGS, HHLA2, HIBADH,
HIBCH, HIGD2B, HILPDA, HINT2, HIRIP3, HJURP, HLA-H, HLA-L, HMBOX1, HMCN1, HMGA1, HMGB1, HMGB3, HMGCL, HMGCS1, HMSD, HNRNPA1L2, HNRNPUL1, HNRNPUL2, HNRNPUL2-BSCL2, HOMEZ, HOOK1, HOPX, HOTAIRM1, HOXA1,
HOXA11, HOXA4, HOXB13, HOXB9, HPDL, HPRT1, HPS5, HROB, HS1BP3, HS3ST1, HSCB, HSD11B1, HSD17B10, HSD17B12, HSD17B4, HSD17B7P2, HSD52, HSPA2, HSPA4, HSPA6, HTR7P1, HUS1, HUWE1, HVCN1, HYKK,
IBA57, ICA1L, ICAM3, IDH3A, IDH3B, IDH3G, IER5L, IFI27L2, IFIH1, IFNGR2, IFNLR1, IFRD1, IFT172, IFT20, IFT22, IFT27, IFT52, IFT54, IFT56, IFT57, IFT70A, IFT70B, IFT81, IFT88, IFTAP,
IGF1R, IGF2BP3, IGFBP6, IGHMBP2, IKBKB, IKZF3, IL12RB2, IL15, IL17A, IL17RE, IL18RAP, IL1RAP, IL23R, IL3RA, IL4I1, IL4R, IL9R, ILDR2, ILF3, IMMP1L, IMP4, IMPA1, IMPDH1, IMPDH2, INAVA,
ING2, ING4, INGX, INIP, INKA1, INO80, INO80E, INPP5B, INTS14, INTS4, INTS5, INTS6L, INTS9, INTU, IP6K1, IPO13, IPPK, IQCB1, IQCE, IQGAP3, IRAG1-AS1, IRAK1BP1, IRAK2, IRF1, IRF6,
IRF7, IRF8, IRGM, IRGQ, IRS1, ISCA2, ISG15, ISG20, ISL2, ISOC2, ISY1, ISY1-RAB43, ITGA3, ITGAL, ITGAM, ITGB3BP, ITPKB, ITPKC, ITPR3, ITSN2, JARID2, JHY, JMJD1C, JMJD4, JOSD2,
JPX, JRK, JRKL, KANK3, KANSL3, KAT2A, KATNAL2, KATNB1, KATNIP, KBTBD2, KBTBD4, KBTBD7, KCNH4, KCNIP2, KCNJ5-AS1, KCNJ8, KCNK5, KCTD10, KCTD13, KCTD21, KCTD3, KDELR2, KDF1, KDM4A, KDM6B,
KEAP1, KHDC1, KIAA0319, KIAA0513, KIAA0753, KIAA1143, KIAA1191, KIF13B, KIF14, KIF15, KIF18B, KIF19, KIF20A, KIF20B, KIF24, KIF27, KIF3B, KIF4A, KIF5C, KIF6, KIRREL2, KLC2, KLC4, KLF15, KLF5,
KLHDC1, KLHDC3, KLHDC9, KLHL26, KLHL34, KLHL35, KLHL8, KMO, KMT5A, KPNA5, KRABD4, KRIT1, KRT10-AS1, KRT18, KRTAP12-3, KRTAP16-1, KRTCAP2, KSR1, L2HGDH, L3MBTL3, LACC1, LACTB, LAMP1, LAMTOR3, LANCL1,
LARS2, LAT2, LBR, LCA5, LCMT1, LCMT2, LDAH, LDHC, LDOC1, LETMD1, LGALS17A, LGALS8-AS1, LGALS9, LGI3, LGR4, LHFPL1, LHPP, LHX4, LHX9, LIF, LIG1, LIG3, LIMA1, LIMK2, LIN52,
LIN7B, LINC00312, LINC00336, LINC00426, LINC00467, LINC00469, LINC00471, LINC00652, LINC00685, LINC01547, LINC01621, LINC02908, LINC02913, LIPA, LIPG, LIPT1, LIPT2, LITAF, LMAN2L, LMBR1, LMBRD2, LMNB2, LMO1, LMTK3, LOC100128398,
LOC100129361, LOC100130093, LOC100130298, LOC100130950, LOC100131289, LOC100131347, LOC100132352, LOC100132741, LOC100133091, LOC100268168, LOC100270746, LOC100272217, LOC100287015, LOC100287944, LOC100288069, LOC100288974, LOC100294362, LOC100335030, LOC100499484, LOC100499489, LOC100505666, LOC100506083, LOC100507373, LOC100507462, LOC100507501,
LOC100507557, LOC100507564, LOC100507600, LOC148413, LOC148709, LOC152225, LOC283194, LOC283335, LOC283683, LOC283922, LOC284798, LOC285626, LOC339529, LOC339807, LOC339874, LOC389705, LOC391322, LOC399815, LOC401052, LOC439994, LOC440434, LOC441242, LOC554206, LOC642236, LOC642846,
LOC643770, LOC645513, LOC648987, LOC652276, LOC653653, LOC728024, LOC728084, LOC728554, LOC728613, LOC729506, LOC729609, LOC730101, LONP1, LPAR5, LPCAT3, LPCAT4, LPIN2, LPIN3, LRAT, LRG1, LRGUK, LRIG2, LRP6, LRP8, LRPAP1,
LRR1, LRRC2, LRRC20, LRRC23, LRRC46, LRRC49, LRRC58, LRRC61, LRRC70, LRRFIP2, LRRIQ3, LRWD1, LSM10, LSM7, LSR, LTO1, LY6S-AS1, LYAR, LYL1, LYPLA2, LYRM1, LYRM2, LYRM9, LYSMD1, LYSMD4,
LZTFL1, LZTR1, MACIR, MACROD1, MACROH2A1, MAD1L1, MAGEE1, MAGEE2, MAGEF1, MAGEH1, MAGI3, MAGOH, MAGOHB, MAK, MAK16, MAL, MALSU1, MAN2A2, MAN2B2, MAN2C1, MANBAL, MAP1LC3B2, MAP1S, MAP2K4, MAP2K5,
MAP2K7, MAP3K13, MAP4K1, MAP6, MAPK3, MAPK8IP1, MAPKAPK5-AS1, MAPRE1, MAPRE3, MAPT, MARCHF2, MARCHF5, MARCHF6, MARCKS, MARK4, MARVELD2, MAST2, MAST4, MAU2, MAVS, MBD2, MBOAT7, MBTPS2, MC1R, MCAT,
MCM5, MCM8, MCMDC2, MCOLN1, MCPH1, MCRIP1, MCRS1, MCTS2, MDGA1, MDH1B, MDH2, MDK, MDM2, MEA1, MECOM, MED1, MED11, MED16, MED20, MED22, MED23, MED29, MED30, MED31, MED6,
MED8, MEGF11, MEGF8, MEI1, METAP1D, METTL1, METTL13, METTL14, METTL16, METTL18, METTL23, METTL26, METTL27, METTL2A, METTL2B, METTL8, METTL9, MFGE8, MFSD11, MFSD8, MGC72080, MGMT, MGST3, MICAL3, MICU2,
MIEN1, MIER2, MIF, MIIP, MINDY4, MIPEP, MIR1205, MIR1248, MIR1292, MIR137, MIR1469, MIR152, MIR1539, MIR17, MIR1908, MIR1915HG, MIR22HG, MIR23A, MIR29B1, MIR3165, MIR3178, MIR3180-5, MIR3202-2, MIR34B, MIR34C,
MIR365A, MIR3680-1, MIR3936HG, MIR425, MIR4276, MIR4322, MIR4323, MIR4434, MIR4471, MIR4651, MIR4710, MIR4738, MIR4784, MIR4799, MIR5047, MIR564, MIR580, MIR596, MIR611, MIR636, MIR648, MIR760, MIR762, MIR9-1, MIR933,
MIRLET7D, MIRLET7G, MIS18A, MISO1, MITD1, MKKS, MKNK1, MKRN3, MKS1, MLC1, MLF1, MLLT10, MLST8, MMAB, MMP15, MMP28, MMUT, MNT, MOB2, MOCOS, MOGAT1, MON1B, MORC3, MORC4, MORN2
